Organism: Mus musculus
Source: MSigDB 2026.2.Mm, Mammalian Phenotype Ontology

Members (15):
- Cog7 (component of oligomeric golgi complex 7)
- Best2 (bestrophin 2)
- Ubiad1 (UbiA prenyltransferase domain containing 1)
- Slc5a5 (solute carrier family 5 (sodium iodide symporter), member 5)
- Eif3f (eukaryotic translation initiation factor 3, subunit F)
- Lpcat2b (lysophosphatidylcholine acyltransferase 2B)
- Neurod2 (neurogenic differentiation 2)
- Npc1 (NPC intracellular cholesterol transporter 1)
- Anpep (alanyl aminopeptidase, membrane)
- Ralgapa2 (Ral GTPase activating protein, alpha subunit 2 (catalytic))
- Zmat5 (zinc finger, matrin type 5)
- Lgr4 (leucine-rich repeat-containing G protein-coupled receptor 4)
- Slc6a20b (solute carrier family 6 (neurotransmitter transporter), member 20B)
- Slc4a11 (solute carrier family 4, sodium bicarbonate transporter-like, member 11)
- Ctns (cystinosis, nephropathic)

Set: MP_CORNEA_DEPOSITS
accumulation of minerals, proteins, or other anomalous substances on the cornea
Exact source: MP:0005544
